Organism: Homo sapiens
Source: miEAA, miRTarBase mature

microRNAs (32):
- hsa-miR-1236-3p
- hsa-miR-127-5p
- hsa-miR-155-3p
- hsa-miR-208a-5p
- hsa-miR-208b-5p
- hsa-miR-2681-5p
- hsa-miR-26b-5p
- hsa-miR-30a-5p
- hsa-miR-30b-5p
- hsa-miR-30c-5p
- hsa-miR-30d-5p
- hsa-miR-30e-5p
- hsa-miR-3124-3p
- hsa-miR-3140-3p
- hsa-miR-32-5p
- hsa-miR-3667-3p
- hsa-miR-3685
- hsa-miR-384
- hsa-miR-3928-5p
- hsa-miR-4268
- hsa-miR-4448
- hsa-miR-4528
- hsa-miR-4724-3p
- hsa-miR-4795-3p
- hsa-miR-5571-3p
- hsa-miR-6772-3p
- hsa-miR-6806-3p
- hsa-miR-6885-3p
- hsa-miR-7843-3p
- hsa-miR-7975
- hsa-miR-92a-3p
- hsa-miR-92b-3p

microRNA set: MIA3
